NPPC (Homo sapiens): relations recorded in MSigDB transcription factor motif sets

NPPC has its expression controlled by ATF3; CREB1; FOXM1; HNF1A; MTF1; MYOD1; PITX2; SP1; TCF3.